GO term: membrane curvature sensor activity
Species: Gallus gallus
Database: Gene Ontology annotations
Description: Preferential binding of proteins on curved membranes. The binding to curved membranes by insertion (aka wedging) to curved membranes is mediated by both the hydrophobic and hydrophilic faces of the helix of membrane curvature sensing (MCS) proteins.
Identifier: GO:0140090
Parent terms: is a molecular sensor activity
Aspect: molecular function
Evidence codes: IBA biological aspect of ancestor; IEA electronic annotation

Genes annotated directly (3):
- ARFIP2 (ADP ribosylation factor interacting protein 2): enables, IEA
- ICA1 (islet cell autoantigen 1): enables, IBA; IEA
- PICK1 (protein interacting with PRKCA 1): enables, IEA
